# cortical collecting duct

Organism: Homo sapiens
Source: Harmonizome dataset TISSUES Text-mining Tissue Protein Expression Evidence Scores
Set type: tissue
Association: protein-tissue associations from automated text-mining of biomedical literature
Measurement: association by text-mining

The cortical collecting ducts receive filtrate from multiple initial collecting tubules and descend into the renal medulla to form medullary collecting ducts. (BRENDA Tissue and Enzyme Source Ontology, BTO_0002643)

Genes (237):
KCNJ1 SLC26A4 AQP2 DNAH8 RCCD1 SCNN1A SCNN1G SGK1 NEDD4L SCNN1B NR3C2 RHBG PRSS8 KCNMA1 AVP SLC4A1 ATP11A WNK4 AQP3 SLC4A8 HSD11B2 ATP6V1B1 CA2 PKD1 RHCG
TRPV5 ATP6V0A4 YWHAB SLC4A9 WNK1 SNX27 PKD1P6 AVPR2 CNKSR3 UBE2S CFTR TRPV4 AQP4 PTH KCNJ16 GATAD2B KNG1 NPPA KLK1 GUCA2B PRKD1 UBE2K SLC5A4 CYP2J2 SLC9A3
TALDO1 INSRR REN SLC26A7 KCNJ4 NPR1 DMBT1 ADCY2 CDC42BPB SLC28A3 ZNF692 GUCY2C PTPRA DCPS SLC8A1 GPR79P KCNJ10 SGK3 HMBOX1 KCNK12 SUCNR1 CLMN ACTB KCNK13 P2RY2
ACTG1 NEK9 UMOD CALB1 SLC28A2 KCNA10 CASR KCNK1 CLCNKB MYO5C NR3C1 SLC12A1 EDN1 ATP4A NPPC KCNJ8 CLINT1 OXGR1 PTGER4 MLLT6 CAPZB ZNF699 NCKAP1 NDRG2 UBE2E3
RAB11B DCT CLOCK PGAP3 ARPC2 ATP12A SH3RF1 ATP6V0A1 ZFYVE9 ARHGEF2 IGLV5-48 SLC4A2 CALCA RHCE SLC4A7 FXYD5 SLC12A3 PLA2G1B PPP6C ITSN1 PPP5C H1-10 PPP3CC PPP2CB CLNS1A
PIGN INS PPEF1 NEDD4 PPP1CB RANGAP1 KCNQ1 PPP3CB NPR2 RHD PPP1CC RAB43 CYP11B2 HSD11B1 CLDN8 PPP3CA PTGES LGALS3 EDN3 TRPV6 PLD2 CLCNKA PPP4C UCHL3 IFT88
SCIN PPP1CA IGF1 BSND PRKG2 ACTR2 MLPH PTGER3 NEK8 PPP2CA AQP6 NLRP12 ZFP36L1 CNGA3 PKLR AGTR1 RAC3 EDNRA ICMT SLC9A2 SLC9A9 RAC1 SNAP23 GJB6 NFKBIA
SLC4A3 SLC28A1 CPLX2 CNTN3 MALL OCRL GPLD1 SLC9A5 TBC1D4 SLC9A6 CAV1 PPARG NPAS2 PALS1 LGALS7B GIT1 OSGEP TRIB3 CUL5 VDR WASF3 CAPN1 KAT5 PTGES2 CYBA
PTPRF CALM3 CALM2 CALM1 CLDN16 KL PTPN3 DECR1 TLK2 RAB11A NR1D1 ARHGEF7 IGFBP1 ATP1A1 YWHAE PKHD1 NPSR1 PLD1 DBN1 DAB2 HSP90AB1 SLC3A1 UBC RPS27A VEGFB
NFAT5 KCNE1 UBB S100A6 PKD2 ZBTB16 MYO5A PKM AQP5 GPC3 IKBKB ELAVL1
